microRNA set: deacetylase activity (GO:0019213)
Species: Mus musculus
Database: miEAA, GO Annotations indirect mature

microRNAs (19):
- mmu-let-7b-5p
- mmu-miR-124-3p
- mmu-miR-138-5p
- mmu-miR-146b-5p
- mmu-miR-149-5p
- mmu-miR-17-5p
- mmu-miR-195a-5p
- mmu-miR-199a-5p
- mmu-miR-200a-3p
- mmu-miR-204-5p
- mmu-miR-217-5p
- mmu-miR-22-3p
- mmu-miR-29b-3p
- mmu-miR-301b-3p
- mmu-miR-340-5p
- mmu-miR-34a-5p
- mmu-miR-384-3p
- mmu-miR-7b-5p
- mmu-miR-9-5p
